iModulon: PyrR iModulon
Species: Escherichia coli K-12 MG1655
Database: iModulonDB, dataset precise815
Regulator: PyrR
Category: Carbon Metabolism
Overlap with the known regulon: precision 100%, recall 100%
Method: independent component analysis of an RNA expression compendium
Expression variance explained: 0.26%

Member genes:
- yhjX (b3547): putative pyruvate transporter [Inorganic ion transport and metabolism]
